GO term: dehydrodolichyl diphosphate synthase complex
Species: Candida albicans SC5314
Database: Gene Ontology annotations
Description: A protein complex which is capable of dehydrodolichyl diphosphate synthase activity.
Identifier: GO:1904423
Parent terms: is a polyprenyl diphosphate synthase complex
Aspect: cellular component
Evidence codes: IBA biological aspect of ancestor

Genes annotated directly (3):
- NUS1: part of, IBA
- RER2 (ditrans,polycis-polyprenyl diphosphate synthase): part of, IBA
- SRT1 (ditrans,polycis-polyprenyl diphosphate synthase): part of, IBA
